Organism: Homo sapiens
Source: Harmonizome dataset HuBMAP ASCT+B Annotations
Set type: cell type
Association: gene-cell type associations from curated genetic association studies
Measurement: association by various assays and literature curation

Genes (11):
CDH1, CDHR3, CDHR4, DYNLRB2, ELF3, EPCAM, FOXJ1, FXYD3, RSPH1, TSPAN1, TUBB4B

Gene set: Respiratory system_CT1_lung ciliated cell
Link: http://purl.obolibrary.org/obo/CL_1000271
